Therapeutic Target Database, successful target

Drugs by highest clinical status
Approved: Flufenamic Acid (inhibitor)
Phase 1/2: ASP-9521 (modulator)
Patented: N-(benzimidazole/indole) benzoic acid derivative 2 (inhibitor); N-(phenylamino)-benzoate derivative 1 (inhibitor; antagonist; blocker); Indomethacin analog 3 (inhibitor; antagonist; blocker); Indomethacin analog 2 (inhibitor; antagonist; blocker); Beta-naphthylacetic acids derivative 1 (inhibitor; antagonist; blocker); Indomethacin analog 1 (inhibitor; antagonist; blocker); N-(naphthylamino)-benzoate derivative 1 (inhibitor; antagonist; blocker); N-(benzimidazolylcarbonyl)-piperidine derivative 1 (inhibitor); Nitrogen/sulfur-substituted estrene derivative 1 (inhibitor); N-(indolylcarbonyl)-piperidine derivative 1 (inhibitor); N-(benzimidazole/indole) benzoic acid derivative 1 (inhibitor); N-(pyridinepyrroylylcarbonyl)-piperidine derivative 1 (inhibitor); Isoquinolone derivative 1 (inhibitor; antagonist; blocker)
Investigative: 3-Bromo-5-phenylsalicylc acid (inhibitor); 2-(4-chlorobenzylidene)cyclopentyl ethyl ether (inhibitor); 2-[(2,2-diphenylacetyl)amino]benzoic acid (inhibitor); Rutin (inhibitor); M-Phenoxybenzoic Acid For Cis-Isomer (inhibitor); EM1396 (inhibitor); 2-(4-Chlorobenzylidene)cyclopentanone (inhibitor); 2-(4-chlorobenzylidene)cyclopentylmethyl ether (inhibitor); 2,2-Dibenzylcyclopentanol (inhibitor); 3-Phenylcyclopentanecarboxylic acid (inhibitor); EM-1424 (inhibitor); 4-ANDROSTENE-3-17-DIONE (inhibitor); 2'-Monophosphoadenosine 5'-Diphosphoribose (inhibitor); 2-Methyl-2,4-Pentanediol (inhibitor); Acetate Ion (inhibitor)

Function: Catalyzes the conversion of aldehydes and ketones to alcohols. Catalyzes the reduction of prostaglandin (PG) D2, PGH2 and phenanthrenequinone (PQ) and the oxidation of 9-alpha,11-beta-PGF2 to PGD2. Functions as a bi-directional 3-alpha-, 17-beta- and 20-alpha HSD. Can interconvert active androgens, estrogens and progestins with their cognate inactive metabolites. Preferentially transforms androstenedione (4-dione) to testosterone.
EC number: EC 1.-.-.-
Class: Short-chain dehydrogenases reductase
Synonyms: Trans-1,2-dihydrobenzene-1,2-diol dehydrogenase; Testosterone 17-beta-dehydrogenase 5; Prostaglandin F synthase; PGFS; KIAA0119; Indanol dehydrogenase; HSD17B5; HA1753; Dihydrodiol dehydrogenase 3; DDH1; DD3; DD-3; Chlordecone reductase homolog HAKRb; Aldo-keto reductase family 1 member C3; 3-alpha-hydroxysteroid dehydrogenase type 2; 3-alpha-HSD type II, brain; 3-alpha-HSD type 2; 17-beta-hydroxysteroid dehydrogenase type 5; 17-beta-HSD 5
Gene: AKR1C3
Target: Dihydrodiol dehydrogenase type I (AKR1C3)
